Organism: Homo sapiens
Source: Harmonizome dataset Pathway Commons Protein-Protein Interactions
Set type: interacting protein
Association: protein-protein associations from low-throughput or high-throughput protein-protein interaction data
Measurement: association by data aggregation

Genes (21):
- CAPN1 (calpain 1)
- CAPN10 (calpain 10)
- CAPN11 (calpain 11)
- CAPN12 (calpain 12)
- CAPN2 (calpain 2)
- CAPN3 (calpain 3)
- CAPN5 (calpain 5)
- CAPN6 (calpain 6)
- CAPN7 (calpain 7)
- CAPN9 (calpain 9)
- CAPNS1 (calpain small subunit 1)
- CAPNS2 (calpain small subunit 2)
- GRIK2 (glutamate ionotropic receptor kainate type subunit 2)
- MAP3K10 (mitogen-activated protein kinase kinase kinase 10)
- RAB5A (RAB5A, member RAS oncogene family)
- RAC1 (Rac family small GTPase 1)
- RAC2 (Rac family small GTPase 2)
- RHOG (ras homolog family member G)
- RHOJ (ras homolog family member J)
- RHOQ (ras homolog family member Q)
- RUFY1 (RUN and FYVE domain containing 1)

Gene set: GRIK4
glutamate receptor, ionotropic, kainate 4. This gene encodes a protein that belongs to the glutamate-gated ionic channel family. Glutamate functions as the major excitatory neurotransmitter in the central nervous system through activation of ligand-gated ion channels and G protein-coupled membrane receptors. The protein encoded by this gene forms functional heteromeric kainate-preferring ionic channels with the subunits encoded by related gene family members. Alternatively spliced transcript variants encoding different isoforms have been found for this gene. [provided by RefSeq, Sep 2013] (NCBI Entrez Gene Database, 2900)
Link: http://www.ncbi.nlm.nih.gov/gene/2900
